Organism: Xenopus laevis
Source: Alliance of Genome Resources disease annotations
Evidence codes: IEA electronic annotation

Associated genes (2):
- cyb5a.L (cytochrome b5 type A (microsomal) L homeolog): implicated via orthology, IEA based on CYB5A (Hsa)
- cyb5a.S (cytochrome b5 type A (microsomal) S homeolog): implicated via orthology, IEA based on CYB5A (Hsa)

Disease: methemoglobinemia and ambiguous genitalia
A disorder of sexual development characterized by severely reduced 17,20-lyase activity of CYP17A1, sex steroid deficiency with no deficiency in glucocorticoid and mineralocorticoid reserves, absent or disturbed pubertal development, and mild to severe methemoglobinemia that has material basis in homozygous or compound heterozygous mutation in the CYB5A gene on chromosome 18q22.3.
Identifier: DOID:0112316
Synonyms: CYB5A-related condition; METAG; methemoglobinemia due to deficiency of cytochrome B5; methemoglobinemia type IV; pure isolated 17,20-lyase deficiency
Parent terms: is a autosomal recessive disease; is a methemoglobinemia; is a disorder of sexual development
